Disease: mitochondrial proton-transporting ATP synthase complex deficiency
Species: Homo sapiens
Database: GenCC gene-disease validity submissions
Identifier: MONDO:0014471

Genes (9):
- ATP5F1A (ATP synthase F1 subunit alpha): supportive (autosomal recessive, Orphanet) PMID:23599390
- ATP5F1B (ATP synthase F1 subunit beta): limited (autosomal dominant, Ambry Genetics)
- ATP5F1D (ATP synthase F1 subunit delta): supportive (autosomal recessive, Orphanet) PMID:29478781
- ATP5F1E (ATP synthase F1 subunit epsilon): supportive (autosomal recessive, Orphanet) PMID:20566710
- ATP5MK (ATP synthase membrane subunit k): supportive (autosomal recessive, Orphanet) PMID:29917077
- ATP5PO (ATP synthase peripheral stalk subunit OSCP): supportive (autosomal recessive, Orphanet) PMID:34954817 PMID:35621276
- ATPAF2 (ATP synthase mitochondrial F1 complex assembly factor 2): supportive (autosomal recessive, Orphanet) PMID:14757859
- MT-ATP6 (mitochondrially encoded ATP synthase 6): supportive (autosomal recessive, Orphanet) PMID:21686774 PMID:28412374
- MT-ATP8 (mitochondrially encoded ATP synthase 8): supportive (autosomal recessive, Orphanet) PMID:21686774
